Scotoma
Homo sapiens, Harmonizome dataset DisGeNET Gene-Phenotype Associations

Link: https://www.disgenet.org/browser/0/1/0/C0036454
Set type: phenotype
Association: gene-phenotype associations curated from genetic association studies
Measurement: genetic association by data aggregation from genome-wide association and other genetic association studies

Genes (64):
- ABCA4 (ATP binding cassette subfamily A member 4)
- ACO2 (aconitase 2)
- ADGRV1 (adhesion G protein-coupled receptor V1)
- ARSG (arylsulfatase G)
- ATF6 (activating transcription factor 6)
- C1QTNF5 (C1q and TNF related 5)
- CACNA1F (calcium voltage-gated channel subunit alpha1 F)
- CDH23 (cadherin related 23)
- CEP78 (centrosomal protein 78)
- CFAP410 (cilia and flagella associated protein 410)
- CIB2 (calcium and integrin binding family member 2)
- CLRN1 (clarin 1)
- CNGA3 (cyclic nucleotide gated channel subunit alpha 3)
- CNGB3 (cyclic nucleotide gated channel subunit beta 3)
- CRX (cone-rod homeobox)
- CYP1B1 (cytochrome P450 family 1 subfamily B member 1)
- CYP4V2 (cytochrome P450 family 4 subfamily V member 2)
- DNM1L (dynamin 1L)
- ELOVL4 (ELOVL fatty acid elongase 4)
- FLVCR1 (FLVCR choline and heme transporter 1)
- GNAT2 (G protein subunit alpha transducin 2)
- HARS1 (histidyl-tRNA synthetase 1)
- HLA-A (major histocompatibility complex, class I, A)
- IMPG2 (interphotoreceptor matrix proteoglycan 2)
- ITM2B (integral membrane protein 2B)
- KCNV2 (potassium voltage-gated channel modifier subfamily V member 2)
- MFN2 (mitofusin 2)
- MFSD8 (major facilitator superfamily domain containing 8)
- MT-ATP6 (mitochondrially encoded ATP synthase 6)
- MT-CO1 (mitochondrially encoded cytochrome c oxidase I)
- MT-CO3 (mitochondrially encoded cytochrome c oxidase III)
- MT-CYB (mitochondrially encoded cytochrome b)
- MT-ND1 (mitochondrially encoded NADH dehydrogenase 1)
- MT-ND2 (mitochondrially encoded NADH dehydrogenase 2)
- MT-ND4 (mitochondrially encoded NADH dehydrogenase 4)
- MT-ND4L (mitochondrially encoded NADH 4L dehydrogenase)
- MT-ND5 (mitochondrially encoded NADH dehydrogenase 5)
- MT-ND6 (mitochondrially encoded NADH dehydrogenase 6)
- MTRFR (mitochondrial translation release factor in rescue)
- MYO7A (myosin VIIA)
- MYOC (myocilin)
- NDUFS2 (NADH:ubiquinone oxidoreductase core subunit S2)
- OPA1 (OPA1 mitochondrial dynamin like GTPase)
- OPA3 (outer mitochondrial membrane lipid metabolism regulator OPA3)
- PCDH15 (protocadherin related 15)
- PDE6C (phosphodiesterase 6C)
- PDE6H (phosphodiesterase 6H)
- PDZD7 (PDZ domain containing 7)
- POC1B (POC1 centriolar protein B)
- PROM1 (prominin 1)
- PRPF3 (pre-mRNA processing factor 3)
- PRPH2 (peripherin 2)
- RAB28 (RAB28, member RAS oncogene family)
- RBP3 (retinol binding protein 3)
- RDH5 (retinol dehydrogenase 5)
- RHO (rhodopsin)
- RLBP1 (retinaldehyde binding protein 1)
- RPGR (retinitis pigmentosa GTPase regulator)
- TIMM8A (translocase of inner mitochondrial membrane 8A)
- TMEM126A (transmembrane protein 126A)
- USH1C (USH1 protein network component harmonin)
- USH1G (USH1 protein network component sans)
- USH2A (usherin)
- WHRN (whirlin)
